Compound: Tectochrysin
Species: Homo sapiens
Database: DSigDB
Evidence: ChEMBL activity

Targets (2):
- CYP2C19 (cytochrome P450 family 2 subfamily C member 19): Potency 398.1 nM
- CYP3A4 (cytochrome P450 family 3 subfamily A member 4): Potency 10000.0 nM
